Organism: Candida albicans SC5314
Source: Gene Ontology annotations
Aspect: molecular function
Evidence codes: IDA direct assay; IMP mutant phenotype; ISS sequence or structural similarity

Genes annotated directly (1):
- TOK1 (Tok1p): enables, IDA PMID:12761106; IMP PMID:12761106; IMP PMID:19175416; ISS PMID:12761106

GO term: potassium channel activity
Enables the energy-independent facilitated diffusion of a potassium ion through a transmembrane aqueous pore or channel.
Identifier: GO:0005267
Parent terms: is a monoatomic cation channel activity; is a potassium ion transmembrane transporter activity
Child terms with annotated genes: voltage-gated potassium channel activity (1); potassium ion leak channel activity (1)
